SAPONIN
Homo sapiens, DGIdb

Targets (5):
- CYP7B1 (cytochrome P450 family 7 subfamily B member 1): NCI
- TH (tyrosine hydroxylase): NCI
- TP53 (tumor protein p53): NCI
- FOS (Fos proto-oncogene, AP-1 transcription factor subunit): NCI
- BCL2 (BCL2 apoptosis regulator): NCI
